Organism: Homo sapiens
Source: Harmonizome dataset DISEASES Text-mining Gene-Disease Association Evidence Scores
Set type: disease
Association: gene-disease associations from automated text-mining of biomedical literature
Measurement: association by text-mining

Genes (20):
- ENPP1 (ectonucleotide pyrophosphatase/phosphodiesterase 1)
- ABCC6 (ATP binding cassette subfamily C member 6)
- ENTPD5 (ectonucleoside triphosphate diphosphohydrolase 5)
- SLC20A2 (solute carrier family 20 member 2)
- S100A11 (S100 calcium binding protein A11)
- MGP (matrix Gla protein)
- FGF23 (fibroblast growth factor 23)
- PHEX (phosphate regulating endopeptidase X-linked)
- SPTA1 (spectrin alpha, erythrocytic 1)
- ALPL (alkaline phosphatase, biomineralization associated)
- CTSK (cathepsin K)
- DDIT3 (DNA damage inducible transcript 3)
- AHSG (alpha 2-HS glycoprotein)
- NT5E (5'-nucleotidase ecto)
- RUNX2 (RUNX family transcription factor 2)
- ALPG (alkaline phosphatase, germ cell)
- ALPP (alkaline phosphatase, placental)
- AGER (advanced glycosylation end-product specific receptor)
- CD36 (CD36 molecule (CD36 blood group))
- GBA1 (glucosylceramidase beta 1)

Gene list: arterial calcification of infancy
A vascular disease that is characterized by generalized calcification of the arterial internal elastic lamina, leading to rupture of the lamina and occlusive changes in the tunica intima with stenosis and decreased elasticity of the vessel wall. (Human Disease Ontology, DOID_0050644)
